Organism: Homo sapiens
Source: ChEA3 tissue library, upper GI
Content: genes co-expressed with the factor in samples of this tissue

Co-expressed genes (300):
MYL6B, CWC15, SVBP, NKX6-2, ARRDC3, PTS, COX7A2L, AC013429.5, GABARAP, FBXO25, RP11-390M11.1, FGF7, LDB2, PIN1, RPL21P111, TDH, PLGLB1, KNOP1, GYPC, RPS10, SLC47A1, MAGED2, RPL36, SDAD1, ELOB,
CTH, CNTNAP3P1, SNRPN, RPS15, FLVCR1, EYA4, LRRC17, ARMCX1, BEX3, NBDY, EXO5, COL6A4P2, UQCRB, BX004987.1, UBA52, RCN1, ATP5PO, SMIM26, SIGLEC14, FAM204A, PUM3, FGD5, H3-3B, KCNMB3, RPL10P14,
ZFHX4, PFN1P2, OR2A4, COX19, FBXO17, RP11-6C10.1, AL590762.6, LRRC77P, LMOD2, SAMD11, MSC, STPG4, A1CF, LAMTOR5, RPL38, GOPC, RBM26, PCDH10, OXR1, RP11-47F1.1, EBPL, RP11-756A22.7, MRPS6, RP11-70F11.2, CTC-512J12.7,
TAS2R10, SNCA, RP1-99E18.2, CTD-2158P22.4, TBCAP2, SUGT1P1, MTIF3, CNTNAP5, MRPS21, NOP56P2, RSF1, EID1, PLEKHA4, RP4-640E24.1, RPS25, COXFA4, NDUFS4, DGCR6L, TREH, SMCO4, DTWD1, RP11-220I1.4, SCAMP1, SIGLECL1, OR2A9P,
RARS1P1, TBX19, MDP1, CH17-13I23.3, UQCRH, RAB28, INHCAP, AC006445.6, NDUFB6, HIKESHI, CRISPLD1, KCNN3, ATP6V1G1, SRP14, ZNF793, HLA-L, RPL36AP10, PPP1R15A, ASRGL1, CNTLN, RPL12P36, ZNF496, TSPAN18, MYH4, WDR83OS,
ATF7, PDZD11, UBL5, RPS9, CTD-2587H24.1, RPS4XP9, NAALAD2, ZFP37, QDPR, GUK1, CREB3L2, ZNF181, OR2A20P, RP11-834C11.7, ELOBP1, CISD2, PHAX, KIF25, LUC7L, PHF21A, SKIDA1, NUBP2, RPS19, MUSTN1, ZNF271P,
RPS28, RPL18, ADRB3, UBE2V2, ADGRB3, HBB, ALDH1L2, AGAP10P, ACSM5P1, THY1, ZBED11, CALN1, TMEM258, TIRAP, EMP3, NUDT16L1, NTHL1, CSPG5, PLGLB2, GPC6, EIF1B, SMIM11B, ARL3, METTL15, RP3-337H4.6,
ABCB1, PAIP2, NDUFB4, IFT70B, UBB, EEF1AKMT1, CD27, ABCB4, COX5B, LEP, BNIP3L, RP4-614O4.11, PLIN2, PREX2, EIF3K, RP4-706A16.3, C14orf119, RPS13, NDUFB8, RPL27, SKP1, SH3BP5, RPL22P19, ST7, NLRP1,
RP5-937E21.8, NPHP3, H1-1, FBLN1, MYO1H, RTBDN, ERMAP, ATP6V0E1P1, DCTN6, B3GNT4, PRDX2, NDUFA5, MEIS1, TMED7-TICAM2, CDKN1C, SON, PIP4P2, RPAIN, PHPT1, PEX2, RP11-111F5.5, LSM8, RBP1, MOCS1, GTF3C6,
RBX1, HCAR1, MYL6, ISLR, MRPL21, JAGN1, CCDC197, AAMDC, ISL1, ZNF814, PTGR2, TAL1, GLT8D2, ADIPOQ, FAM231D, TIAL1, DLC1, AK1, ZNF462, F11, SPRY1, RPL3P4, ZEB2, HOXB4, UBE2E3,
HNRNPA1P55, HMGN1, ZBTB8A, SHISA2, CENPH, C11orf58, SGCE, ARMCX3, SPON2, RP11-356O24.1, RPL7P36, CARHSP1, NDUFB2, TERF2IP, LSM7, DAD1, RP11-23E10.4, VPS11, AP4B1, SEPTIN7P2, GPR37L1, SMIM1, DFFB, RAMAC, ATP5PBP1,
PRICKLE1, CAPN3, IGDCC4, GPR146, RPS21, AC002075.4, BTG1, NBEAP1, TMEM18, COX16, NDUFA13, RPL11, LRRC37B, SNRPE, C15orf61, AARSD1, RPL36AP33, RP11-419C5.2, NBPF17P, NDUFB1, COPS9, SERF2, VENTX, APOC1P1, SMN2

Transcription factor: ZNF22 (zinc finger protein 22)
